Organism: Rattus norvegicus
Source: Rat Genome Database disease ontology annotations
Evidence codes: IEP expression pattern; IMP mutant phenotype

Genes annotated directly (9):
- Edn1 (endothelin 1): IEP PMID:15185300
- Vegfa (vascular endothelial growth factor A): IEP PMID:27029414 | treatment, IEP PMID:19109954
- Ednrb (endothelin receptor type B): IEP PMID:17110505
- Cx3cr1 (C-X3-C motif chemokine receptor 1): treatment, IMP PMID:22659346
- Nos3 (nitric oxide synthase 3): IEP PMID:18081228
- Hmox1 (heme oxygenase 1): IEP PMID:21518603
- Cx3cl1 (C-X3-C motif chemokine ligand 1): IEP PMID:22659346
- Tnf (tumor necrosis factor): IEP PMID:27879294 | treatment, IMP PMID:26236934
- Cxcr2 (C-X-C motif chemokine receptor 2): IEP PMID:27879294 | treatment, IMP PMID:27879294

Disease: hepatopulmonary syndrome
A syndrome characterized by the clinical triad of advanced chronic liver disease, pulmonary vascular dilatations, and reduced arterial oxygenation (HYPOXEMIA) in the absence of intrinsic cardiopulmonary disease. This syndrome is common in the patients with LIVER CIRRHOSIS or portal hypertension (HYPERTENSION, PORTAL).
Identifier: DOID:900
Synonyms: hepato pulmonary syndrome; hepato-pulmonary syndromes; hepatopulmonary syndromes
Parent terms: is a syndrome; is a liver disease; is a lung disease
